negative regulation of IRE1-mediated unfolded protein response (GO:1903895)
Rattus norvegicus, miEAA, GO Annotations indirect mature

microRNAs (2):
rno-miR-378a-3p rno-miR-378a-5p
